Relations of Homo sapiens MFSD13A in MSigDB transcription factor motif sets, through Pathway Commons

MFSD13A has its expression controlled by FOXA1; MYOD1; MYOG; NRF1; STAT3; TCF3.